# ZNF528 (zinc finger protein 528)

Organism: Homo sapiens
Source: ChEA3 tissue library, colon
Content: genes co-expressed with the factor in samples of this tissue

Co-expressed genes (300):
ZNF235, ADHFE1, SHF, ADRB2, RBM14-RBM4, ZNF324B, HIGD2B, PMS2P2, SUPT20HL2, RP11-541E12.1, AC037459.4, RP11-195F19.5, SPMAP2L, CORO6, U91328.2, RPL37AP1, SDR42E2, EIF4BP9, HAPLN2, NKAPL, PROCA1, ZNF570, RP11-174O3.3, RAP2CP1, RFESD,
KCTD7, STAG3L1, ABHD17AP6, MTERF2, CIMIP2B, DEMA1, PANK2, TMUB2, RP1-313L4.4, LIN37, RP11-211N8.3, KANSL1L, YPEL4, RP11-97C18.1, FRG2C, NHEJ1, TEC, EP400P1, RP11-89K11.1, AC129778.2, WDR86, FAR2P3, KCNAB3, RUFY1, UBE2F-SCLY,
RP11-290H9.2, FDXACB1, RP11-211G3.2, RP11-209A2.1, STYXL1, CTD-2135J3.4, NLRP14, ITGB1BP2, CYB5D2, SYN3, UNC79, AC069368.3, MTHFR, FMC1, NGF, QRICH1, RP11-846F4.6, CTD-3092A11.1, ZNF595, C16orf86, FHL5, HNRNPA1P36, SNAP47, PABPC5, WDR74,
DBP, CCDC142, RIBC2, PDHX, ZNF540, TMEM17, RELL1, MROH8, UST, LIMS3, ZBTB16, CCDC163, FAM76A, RP11-452D2.2, C2orf42, BEX4, DUSP19, MS4A6A, SPMIP6, AC009487.6, RP11-729L2.2, SKIC3, ABHD5, GS1-69O6.1, RP11-107P7.2,
RP11-561G1.3, AC137527.2, RP11-810F22.1, RP11-529A4.10, RP11-435I10.6, RP11-1437A8.7, RP11-23E10.7, RP1-197J16.2, AF254982.2, C5orf34, RP11-93B21.1, RP11-478L17.1, RP11-481K16.2, MTHFD2P2, RP11-118G23.4, CTC-575C13.3, AC009161.1, CYP2C60P, HNRNPDLP3, FAM90A21P, RP1-73A14.2, RP3-433G13.1, TSPY23P, RP11-586K12.5, CTD-2537L20.1,
TRMT112P5, CTA-21C21.1, OR5J7P, CLUHP2, RCC2P2, GS1-115M3.4, RP13-177J6.1, RP13-177J6.2, RP11-406A20.5, RP11-536P16.8, RP11-598F17.2, RP3-380C13.2, TSPY14P, RPL37P21, AC079907.1, RP11-42I10.3, USP9YP6, AC006335.10, AP000457.2, RP11-693N9.1, TAAR7P, AGPAT5P1, RP11-356K22.1, USP9YP30, RP11-463J7.3,
KRTAP20-4, RP1-37N7.7, RP11-275O4.4, RP11-397K18.1, RP11-510D21.2, RP11-528M18.3, RP5-824H1.1, RPS29P13, AC092628.3, RP11-368M16.8, AC007274.2, LINC03052, RBMY3AP, RP11-473E1.1, RP11-5K16.3, CTC-258N23.3, GU182354.5, RP11-241N4.2, RP11-338N12.1, NDUFA5P7, RP3-377O6.2, AB019438.66, AC004866.1, AC005042.1, AC005176.1,
AC005176.3, AC006133.3, AC006499.9, AC007274.5, AC007322.5, AC008622.1, AC008641.1, AC009121.1, AC010154.2, AC010518.3, AC011380.1, AC012363.1, AC015818.6, AC016734.1, AC018902.1, AC022210.1, AC023274.4, AC026449.1, AC055866.1, AC063956.1, AC063956.2, AC069157.1, AC069499.1, AC073130.2, AC097463.2,
AC098784.1, AC104581.1, AC105009.1, AC137675.1, AF196972.10, AL049872.1, AL135842.1, AL138751.1, AL158839.1, AL162426.1, AL356135.1, AP000350.8, AP001888.1, BTG4P1, CDY12P, CDY13P, CDY15P, CDY8P, CH17-184J24.2, CH17-184J24.3, CH17-184J24.4, CH17-184J24.5, CH17-220P3.1, CH17-220P3.2, CH17-220P3.3,
CH17-223I5.7, CR759815.1, CR847794.1, CT476828.1, CT476828.10, CT476828.12, CT476828.13, CT476828.14, CT476828.15, CT476828.16, CT476828.17, CT476828.18, CT476828.19, CT476828.2, CT476828.23, CT476828.24, CT476828.25, CT476828.3, CT476828.4, CT476828.6, CT476828.7, CT476828.8, CT476828.9, CTA-125H2.3, CTD-2057D4.2,
CTD-2151L9.2, CTD-2194M22.1, CTD-2526L21.2, CTD-3093M3.1, CYP3A137P, CYP3A54P, DEFB105B, DEFB113, DNAJC19P2, FAM90A22, GNG5P1, GPM6BP1, GPM6BP2, GPM6BP3, GU182338.2, GU182339.6, GU182343.5, GU182351.11, GU182354.3, GU182358.3, HLA-DQB3, HLA-N, HPRT1P3, HSFY7P, HSFY8P,
IGHD1-1, IGHD1-14, IGHD1-20, IGHD1-26, IGHD1-7, IGHD1OR15-1A, IGHD1OR15-1B, IGHD2-21, IGHD2OR15-2A, IGHD2OR15-2B, IGHD3OR15-3A, IGHD3OR15-3B, IGHD4-11, IGHD4-17, IGHD4-23, IGHD4-4, IGHD4OR15-4A, IGHD4OR15-4B, IGHD5-12, IGHD5-18, IGHD5-24, IGHD5-5, IGHD5OR15-5A, IGHD5OR15-5B, IGHD6-13
